# KCNG2

Organism: Homo sapiens
Source: Harmonizome dataset Pathway Commons Protein-Protein Interactions
Set type: interacting protein
Association: protein-protein associations from low-throughput or high-throughput protein-protein interaction data
Measurement: association by data aggregation

potassium channel, voltage gated modifier subfamily G, member 2. Voltage-gated potassium (Kv) channels represent the most complex class of voltage-gated ion channels from both functional and structural standpoints. Their diverse functions include regulating neurotransmitter release, heart rate, insulin secretion, neuronal excitability, epithelial electrolyte transport, smooth muscle contraction, and cell volume. This gene encodes a member of the potassium channel, voltage-gated, subfamily G. This member is a gamma subunit of the voltage-gated potassium channel. The delayed-rectifier type channels containing this subunit may contribute to cardiac action potential repolarization. [provided by RefSeq, Jul 2008] (NCBI Entrez Gene Database, 26251)

Genes (4):
KCNB1, PRKACA, PRKACB, PRKACG

Link: http://www.ncbi.nlm.nih.gov/gene/26251
